RIPK2
Homo sapiens, miEAA, miRTarBase mature

microRNAs (3):
hsa-miR-1-3p, hsa-miR-34a-5p, hsa-miR-98-5p
